Organism: Homo sapiens
Source: Harmonizome dataset HMDB Metabolites of Enzymes
Set type: metabolite
Association: protein-metabolite associations by manual literature curation
Measurement: association by literature curation

Genes (34):
PNPLA3, LIPF, CEL, PNLIP, CES1, APOE, CPT2, P4HB, CD36, SLC27A1, PNLIPRP2, DGAT2, PNPLA4, MTTP, LIPA, MOGAT2, APOA4, PNLIPRP1, CETP, APOC3, LIPE, LIPG, DGAT1, LIPC, MGLL,
MOGAT1, CPT1A, APOB, PLB1, APOA1, MOGAT3, CPT1B, APOA5, LPL

Gene set: TG(22:4(7Z,10Z,13Z,16Z)/20:3n6/18:4(6Z,9Z,12Z,15Z))
Link: http://www.hmdb.ca/metabolites/HMDB54805
